Organism: Homo sapiens
Source: Harmonizome dataset NURSA Protein-Protein Interactions
Set type: interacting protein
Association: protein-protein associations by co-occurrence of proteins in complexes recovered using IP-MS
Measurement: protein complex by immuno-precipitation followed by mass spectrometry

Genes (7):
- CDC27 (cell division cycle 27)
- ANAPC7 (anaphase promoting complex subunit 7)
- CDC23 (cell division cycle 23)
- CDC16 (cell division cycle 16)
- ANAPC2 (anaphase promoting complex subunit 2)
- ANAPC1 (anaphase promoting complex subunit 1)
- ANAPC4 (anaphase promoting complex subunit 4)

Gene list: ANAPC5
anaphase promoting complex subunit 5. This gene encodes a tetratricopeptide repeat-containing component of the anaphase promoting complex/cyclosome (APC/C), a large E3 ubiquitin ligase that controls cell cycle progression by targeting a number of cell cycle regulators such as B-type cyclins for 26S proteasome-mediated degradation through ubiquitination. The encoded protein is required for the proper ubiquitination function of APC/C and for the interaction of APC/C with transcription coactivators. It also interacts with polyA binding protein and represses internal ribosome entry site-mediated translation. Multiple transcript variants encoding different isoforms have been found for this gene. These differences cause translation initiation at a downstream AUG and result in a shorter protein (isoform b), compared to isoform a. [provided by RefSeq, Nov 2008] (NCBI Entrez Gene Database, 51433)
Link: http://www.ncbi.nlm.nih.gov/gene/51433
